GO term: monoatomic cation transmembrane transporter activity
Species: Aspergillus nidulans FGSC A4
Database: Gene Ontology annotations
Description: Enables the transfer of cation from one side of a membrane to the other.
Identifier: GO:0008324
Synonyms: transmembrane cation transporter activity
Parent terms: is a monoatomic ion transmembrane transporter activity
Child terms with annotated genes: monoatomic cation channel activity (35); proton transmembrane transporter activity (178); solute:monoatomic cation symporter activity (103); ATPase-coupled monoatomic cation transmembrane transporter activity (34); metal ion transmembrane transporter activity (87)
Aspect: molecular function
Evidence codes: IBA biological aspect of ancestor; IEA electronic annotation

Genes annotated directly (4):
- ANIA_04266 (sodium/calcium exchanger protein): enables, IBA
- ANIA_05049 (cation diffusion facilitator family transporter): enables, IBA
- ANIA_08791 (cation diffusion facilitator family transporter): enables, IBA; IEA
- ANIA_10155 (cation diffusion facilitator family transporter): enables, IBA; IEA

Genes annotated directly: enables, IEA (12):
ANIA_00471, ANIA_01076, ANIA_01795, ANIA_05347, ANIA_05636, ANIA_05821, ANIA_06986, ANIA_07173, ANIA_07510, ANIA_08029, ANIA_10136, ANIA_10876

Further genes annotated to more specific terms (250):
ANIA_00042, ANIA_00110, ANIA_00229, ANIA_00233, ANIA_00250, ANIA_00252, ANIA_00318, ANIA_00357, ANIA_00501, ANIA_00660, ANIA_00713, ANIA_00782, ANIA_00924, ANIA_00938, ANIA_00943, ANIA_01109, ANIA_01133, ANIA_01195, ANIA_01211, ANIA_01276, ANIA_01290, ANIA_01523, ANIA_01577, ANIA_01628, ANIA_01797,
ANIA_01830, ANIA_01865, ANIA_01889, ANIA_01920, ANIA_02218, ANIA_02288, ANIA_02289, ANIA_02315, ANIA_02414, ANIA_02465, ANIA_02466, ANIA_02475, ANIA_02544, ANIA_02584, ANIA_02585, ANIA_02601, ANIA_02614, ANIA_02665, ANIA_02814, ANIA_02827, ANIA_02880, ANIA_02934, ANIA_02958, ANIA_02974, ANIA_02982,
ANIA_03088, ANIA_03115, ANIA_03117, ANIA_03168, ANIA_03199, ANIA_03204, ANIA_03209, ANIA_03220, ANIA_03223, ANIA_03231, ANIA_03233, ANIA_03261, ANIA_03357, ANIA_03498, ANIA_03515, ANIA_03681, ANIA_03781, ANIA_03813, ANIA_03836, ANIA_03988, ANIA_03990, ANIA_04131, ANIA_04148, ANIA_04150, ANIA_04152,
ANIA_04277, ANIA_04288, ANIA_04297, ANIA_04316, ANIA_04388, ANIA_04478, ANIA_04508, ANIA_04510, ANIA_04590, ANIA_04621, ANIA_04630, ANIA_04718, ANIA_04814, ANIA_04859, ANIA_04927, ANIA_04990, ANIA_05029, ANIA_05035, ANIA_05050, ANIA_05067, ANIA_05083, ANIA_05088, ANIA_05104, ANIA_05167, ANIA_05187,
ANIA_05263, ANIA_05304, ANIA_05367, ANIA_05394, ANIA_05551, ANIA_05606, ANIA_05629, ANIA_05633, ANIA_05734, ANIA_05743, ANIA_05856, ANIA_05860, ANIA_05880, ANIA_05917, ANIA_06053, ANIA_06071, ANIA_06077, ANIA_06088, ANIA_06098, ANIA_06115, ANIA_06127, ANIA_06216, ANIA_06232, ANIA_06255, ANIA_06287,
ANIA_06299, ANIA_06387, ANIA_06412, ANIA_06454, ANIA_06468, ANIA_06481, ANIA_06631, ANIA_06642, ANIA_06669, ANIA_06690, ANIA_06782, ANIA_06805, ANIA_06811, ANIA_06831, ANIA_06834, ANIA_06845, ANIA_06848, ANIA_06923, ANIA_06940, ANIA_06960, ANIA_07067, ANIA_07088, ANIA_07097, ANIA_07119, ANIA_07250,
ANIA_07344, ANIA_07351, ANIA_07571, ANIA_07603, ANIA_07667, ANIA_07673, ANIA_07826, ANIA_07866, ANIA_07938, ANIA_08021, ANIA_08022, ANIA_08069, ANIA_08084, ANIA_08112, ANIA_08118, ANIA_08130, ANIA_08219, ANIA_08334, ANIA_08347, ANIA_08394, ANIA_08400, ANIA_08448, ANIA_08464, ANIA_08467, ANIA_08536,
ANIA_08737, ANIA_08842, ANIA_08864, ANIA_08889, ANIA_08912, ANIA_08956, ANIA_08972, ANIA_09107, ANIA_09146, ANIA_09169, ANIA_09173, ANIA_09184, ANIA_09295, ANIA_09472, ANIA_10032, ANIA_10047, ANIA_10056, ANIA_10203, ANIA_10229, ANIA_10235, ANIA_10250, ANIA_10305, ANIA_10343, ANIA_10626, ANIA_10658,
ANIA_10692, ANIA_10891, ANIA_10982, ANIA_11011, ANIA_11029, ANIA_11037, ANIA_11107, ANIA_11138, ANIA_11215, ANIA_11251, ANIA_11303, ANIA_11347, ANIA_11444, ANIA_11499, ANIA_11565, ANID_20000, ANID_20001, ANID_20002, ANID_20004, ANID_20005, ANID_20007, ANID_20008, ANID_20010, ANID_20011, ANID_20012,
ANID_20014, ANID_20017, ANID_20018, ANID_20019, atp4, atp8, atp9, cch1, cox5b, ctpA, fmqE, hxt8, mfsA, mrsA, pmcA, pmcB, pmcC, pmr1, qutD, rip1, yvc1, zrfA, zrfB, zrfC, zrfD
